GO term: Cdc73/Paf1 complex
Species: Bos taurus
Database: Gene Ontology annotations
Description: A multiprotein complex that associates with RNA polymerase II and general RNA polymerase II transcription factor complexes and may be involved in both transcriptional initiation and elongation. In Saccharomyces the complex contains Paf1p, Cdc73p, Ctr9p, Rtf1p, and Leo1p.
Identifier: GO:0016593
Synonyms: Paf1 complex; Paf1p complex
Parent terms: is a transcription elongation factor complex; part of RNA polymerase II, holoenzyme
Aspect: cellular component
Evidence codes: IBA biological aspect of ancestor; IEA electronic annotation; ISS sequence or structural similarity

Genes annotated directly (6):
- CDC73 (cell division cycle 73): part of, IEA; IBA
- CTR9 (CTR9 homolog, Paf1/RNA polymerase II complex component): colocalizes with, IEA | part of, IBA; IEA
- LEO1 (LEO1 homolog, Paf1/RNA polymerase II complex component): part of, IEA
- PAF1 (PAF1 homolog, Paf1/RNA polymerase II complex component): part of, IEA; ISS; IBA
- RTF1 (RTF1 homolog, Paf1/RNA polymerase II complex component): part of, IEA
- SKIC8 (SKI8 subunit of superkiller complex): part of, ISS; IBA; IEA
